# TAF4

Organism: Homo sapiens
Source: Harmonizome dataset NURSA Protein-Protein Interactions
Set type: interacting protein
Association: protein-protein associations by co-occurrence of proteins in complexes recovered using IP-MS
Measurement: protein complex by immuno-precipitation followed by mass spectrometry

TAF4 RNA polymerase II, TATA box binding protein (TBP)-associated factor, 135kDa. Initiation of transcription by RNA polymerase II requires the activities of more than 70 polypeptides. The protein that coordinates these activities is transcription factor IID (TFIID), which binds to the core promoter to position the polymerase properly, serves as the scaffold for assembly of the remainder of the transcription complex, and acts as a channel for regulatory signals. TFIID is composed of the TATA-binding protein (TBP) and a group of evolutionarily conserved proteins known as TBP-associated factors or TAFs. TAFs may participate in basal transcription, serve as coactivators, function in promoter recognition or modify general transcription factors (GTFs) to facilitate complex assembly and transcription initiation. This gene encodes one of the larger subunits of TFIID that has been shown to potentiate transcriptional activation by retinoic acid, thyroid hormone and vitamin D3 receptors. In addition, this subunit interacts with the transcription factor CREB, which has a glutamine-rich activation domain, and binds to other proteins containing glutamine-rich regions. Aberrant binding to this subunit by proteins with expanded polyglutamine regions has been suggested as one of the pathogenetic mechanisms underlying a group of neurodegenerative disorders referred to as polyglutamine diseases. [provided by RefSeq, Jul 2008] (NCBI Entrez Gene Database, 6874)

Genes (3):
TAF5 TAF6 TAF8

Link: http://www.ncbi.nlm.nih.gov/gene/6874
